Curated Gene Ontology annotations of one organism
Evidence codes: ISS sequence or structural similarity

mitochondrial inner membrane (cellular component, GO:0005743)
- MT-CYB (Cytochrome b): located in, ISS

Organism: Homoroselaps lacteus
